Organism: Xenopus tropicalis
Source: Alliance of Genome Resources disease annotations
Evidence codes: IEA electronic annotation

Associated genes (1):
- aaas (aladin WD repeat nucleoporin): implicated via orthology, IEA based on AAAS (Hsa), Aaas (Mmu)

Disease: triple-A syndrome
A syndrome characterized by achalasia, adrenal insufficiency and alacrima and has material basis in mutations in the AAAS gene that encodes ALADIN within the nuclear envelope and results in dysfunction of the autonomic nervous system.
Identifier: DOID:0050602
Synonyms: AAAS; AAAS-RELATED CONDITION; AAAS-RELATED DISORDERS; AAA syndrome; ACHALASIA-ADDISONIANISM-ALACRIMA (TRIPLE-A) SYNDROME; achalasia-addisonianism-alacrima syndrome
Parent terms: is a autosomal recessive disease; is a syndrome; is a Adrenal Insufficiency; is a achalasia
